# 'de novo' pyrimidine nucleobase biosynthetic process

Organism: Arabidopsis thaliana
Source: Gene Ontology annotations
Aspect: biological process
Evidence codes: IBA biological aspect of ancestor; IEA electronic annotation; IMP mutant phenotype

The chemical reactions and pathways resulting in the formation of pyrimidine nucleobases, 1,3-diazine, organic nitrogenous bases, beginning with the synthesis of a pyrimidine ring from simpler precursors.

Genes annotated directly (3):
- PYR4 (pyrimidin 4): involved in, IBA
- PYRD (pyrimidine d): involved in, IEA; IBA
- UKL2 (uridine kinase-like 2): acts upstream of or within, IMP PMID:21828290

Genes annotated directly: involved in, IEA (6):
AT3G54470 AT3G60180 AT4G25280 CARA PYR6 PYRB

Identifier: GO:0006207
Synonyms: 'de novo' pyrimidine base anabolism; 'de novo' pyrimidine base biosynthesis; 'de novo' pyrimidine base biosynthetic process; 'de novo' pyrimidine base formation; 'de novo' pyrimidine base synthesis
Parent terms: is a pyrimidine nucleobase biosynthetic process
